ANP32A
Homo sapiens, Harmonizome dataset Pathway Commons Protein-Protein Interactions

acidic (leucine-rich) nuclear phosphoprotein 32 family, member A.  (NCBI Entrez Gene Database, 8125)

Link: http://www.ncbi.nlm.nih.gov/gene/8125
Set type: interacting protein
Association: protein-protein associations from low-throughput or high-throughput protein-protein interaction data
Measurement: association by data aggregation

Genes (808):
RPL37A, TRIM25, MARS1, PTPN18, IKBKE, ATP5F1A, SNRPD2, ACACA, RARS1, RPL13A, QARS, RPL17, SNRNP200, RPS8, RPS5, JAK1, KRT77, DDX5, MAP2K2, SMAD6, CAD, MYH10, CALCOCO2, FER, RPS9,
GEMIN4, XPO5, MLEC, RPS2, HNRNPD, CSNK2A2, COPE, TAF1, AGO1, RPL28, PKN2, CAMK2D, KRT6A, MSH6, TUBB, SPTAN1, EEF1A2, TAGLN2, H2AJ, CSK, GARS1, DYRK1A, PCK2, PRKAG2, C1QBP,
HNRNPL, CTSD, YWHAE, RPL6, RAB10, PSMD3, ABCD3, ESYT1, TMED1, RPS26, AZI2, E4F1, USP9X, NQO2, TPD52L2, ACAA1, STK3, HSPD1, CSNK1A1, STK16, CCT4, EEF1G, C2CD5, DNAJC13, RPLP0,
BYSL, PPP1CC, SF3A1, STRAP, TMED7, SACK1A, PDPK1, TNIK, MNAT1, ARPC1B, HSPA1B, SIK3, ACLY, MARK4, SYK, CSNK1D, ASAH1, EIF2AK1, GOLGB1, ANAPC7, PLEC, RPS3, H1-2, CAVIN1, SGPL1,
AAK1, KRT18, MRPL12, DDA1, CNDP2, SET, HSPA5, DYNC1LI2, TANK, ANP32B, JUP, TAOK3, LAMB2, YWHAQ, H3-3A, LYN, RTCB, EIF3I, HSPE1, AXIN1, DCPH1, EIF3M, XPO1, HSPB3, ACOX1,
SEC22B, KPNA1, GAK, AP2A1, RRBP1, CCNH, SMARCC2, DSC1, SLC25A3, KRT8, DSP, PRKAR2A, PRKD2, CSNK2B, MYH9, IARS1, GNL3, CMAS, MELK, ECPAS, UPF1, DYNC1LI1, PRKAB1, TMED2, TRIM11,
FLII, IDH1, PSMD11, KRT6B, KRT14, EIF4G3, CCT6A, TNK2, RPL27, CHAF1A, ITCH, PYGB, USP34, CAND1, POM121, CHCHD2, RPS24, WWP1, PLK4, MRE11, KRT78, NSDHL, NIF3L1, ALDOA, TMED9,
NUAK1, MAP3K3, PRKAA2, DDX1, ZRANB2, GPI, VCL, TUBB4B, ANXA2, S100A8, H2BC21, AFF4, G6PD, VPS45, BTK, CGGBP1, PDHA1, RPS6, PGM2, AGO3, RPS6KA4, NEK11, KPNB1, KRT15, KIT,
KPNA6, TUBA3C, ATXN1, RPS14, PPL, HRNR, PCBP1, RPL13, ACTB, ADK, RTRAF, STK10, RPL3, TP53BP1, RPS28, MAPK3, DCK, TNFRSF14, MAP4K2, PFKP, NEK9, WDR1, GCN1, NSFL1C, RBBP7,
RPS7, DDR1, ANAPC5, MAMDC2, MYO5C, ABL2, DCD, PPP2R2D, STAU1, GAPDH, SMARCE1, TTN, FLNB, DLAT, PRDX1, RACK1, PKN3, RPL32, EWSR1, HNRNPA3, SLC3A2, RPL29, EIF4A1, SKIC3, ARHGAP1,
HSPH1, FNTA, EPPK1, EEF1A1, SPEG, MARK2, PHB1, NACA, DLST, SF3B3, RPL35A, FKBP1A, HNRNPU, PKM, MAPK8, CAPRIN1, CALR, PSMC6, FLG2, FUS, GPC4, USP11, POLR2C, RPS21, ATP5F1C,
TCEAL1, MAP3K2, ARF1, TMEM94, THRB, MYO5A, RPL7A, SKIC8, SERBP1, AIMP2, EIF4EBP3, YES1, RPS15A, HNRNPK, BRD3, PSMA6, AP3D1, NOP2, KRT1, RPS29, ATF2, PRKCQ, RPLP1, SPR, MED14,
SPTBN1, DDB1, CDK3, RAB7A, SQSTM1, CCT2, UBR4, ERH, FBXO22, RPL23A, RIPK2, MRPL17, COPB2, XRCC5, MRPS35, PSMC5, TMX1, SLK, GSN, ARG1, SNRPD1, KRT9, HDHD5, TRAP1, CSNK1E,
DHX57, SSBP1, NASP, HBA2, CLIC1, H1-3, TYK2, MAPK9, GYS1, TUBA1A, RPL31, RPS13, RUVBL2, AURKB, TICAM2, DSG1, PDIA3, HADHA, HSP90AB1, HNRNPM, FLNA, P4HB, RAN, RPS18, NME1,
DYNLL1, IQGAP1, PLCB3, PIGK, MVP, KRT17, CHMP2A, ACTN4, TGFBR1, ATAD3B, EIF3F, LARP4B, PRKCD, RPSA, EIF3L, RARA, AP2M1, IGF2BP3, NONO, PRKCB, RPS27, PRPF6, INPP4B, YWHAB, GSK3A,
ETFA, ACTN1, PTPRC, TBK1, PRKAG1, HNRNPAB, CDK9, DHX15, MAPK6, TNPO1, UBB, SART3, EIF3C, GAPVD1, KRT4, PTK2, ENO1, RPS12, EIF3D, NUMA1, STK4, CDK1, UBR5, HUWE1, ADCK1,
CAMK2B, PSMA2, ABCF1, EIF3G, H4C6, KRT10, ARPC4, MRPS28, KTN1, RPL23, SHC1, HSP90AA1, DHX9, NHERF1, ACTC1, CS, HSPB1, PRKACA, ARFGEF2, RPL12, LARS1, TUBA4A, PRKCA, TUBA1C, RPL24,
PRKAB2, TPI1, PPARG, KRT2, WEE1, MCM5, HSP90B1, BMP2K, MYL6, BRAF, PSMD4, TSR1, UBE2L3, CAPZA1, NUCLEOLIN, HEBP2, DDX20, PUS1, RPS25, RPL11, SUMO2, PFN1, MAP3K11, BCAP31, PHGDH,
PABPC1, COPA, RPS11, PKMYT1, BAG1, ILF3, LYZ, RPS6KA2, TEC, PRPF19, PPIA, ADAP1, ULK3, HDAC6, H3-5, TUBA1B, OBSL1, NSUN2, TUBB3, RANGAP1, BMPR1A, PRPF8, RPL30, ALB, SMARCA4,
SYNCRIP, SUB1, EXOSC10, KYNU, H2BC15, PSMD6, RPS19, MOGS, FYN, POLR2H, KRT5, H3-4, PDLIM5, HMGB1, ARAF, FERMT2, PKLR, AIMP1, ACO2, ATIC, PRKAA1, RPS23, KPNA5, RPS27L, ACVR1,
LIMA1, VBP1, PSMD12, CLK1, IPO7, SOX2, NR3C1, IDH2, LARP1, HNRNPA2B1, LIMK2, TUBB1, SRC, ADAM28, CAMK2G, DDX21, CKAP4, EEF2, POLR1C, KARS1, ABAT, CAT, AP2B1, UBA52, RPL10,
ATP5F1B, RPA2, MEPCE, DCAF1, MDH2, CTTN, RPS10, ACVR2B, EPHB2, GSK3B, RUVBL1, RAB1A, GRAMD1A, HSPA4, DOK2, RPL5, HNRNPC, MRPS22, SRP14, FAF1, HADHB, SSB, PLIN3, PGR, ANXA1,
DAP3, SIK2, FAM151B, YWHAG, UGDH, PDE4A, PSMB2, SF3B2, S100A9, MAPK14, SRRM2, RPN2, SF3B4, KRT16, KRT80, PSMA4, EIF3H, EPHB4, H2AC20, PGK1, RPL22, NME2, ALPK3, RPS16, SRP9,
RAP2C, TKT, RPL10A, COPG1, POLDIP2, EEF1D, UBE2O, DOK1, TNPO2, PRKDC, HYOU1, PRMT1, NAT10, ARNT, MARK3, EIF4A3, HSPA6, PUF60, RPS4X, ESR1, SUPT4H1, CAMKK2, RPL18A, PIP4K2C, FIS1,
HNRNPR, SEC16A, PSMD2, CDK12, PRXL2A, DHX29, CDC73, DDX3X, TPR, HNRNPF, FASN, SARS1, EZR, GTF3C3, EIF3B, LDHA, PRKCSH, KLHL7, ASNS, EIF3J, LGALS3BP, DAGLB, FGFR1, PPP1CA, MYL12A,
AHNAK, RANBP2, KRT7, MAP1B, PKN1, CUL3, COQ8A, VCP, FRYL, RPS6KA1, PSMC1, DARS1, RPLP2, LSM14A, RPL27A, PRDX2, CDK7, BCLAF1, HSPA8, RPL19, EPHB1, HNRNPA1, YWHAZ, TBKBP1, KRT19,
POLR1A, RPN1, SMC4, THRAP3, TIMM44, RPL36, SF3B1, AURKA, JAK2, ACOX3, CSNK1G3, YBEY, TRAF1, OTUB1, PTK2B, RPS6KA6, UBC, PSMC2, ZNFX1, PABPC4, CDK5, DNM1L, CHLSN, EFTUD2, RPL7,
TNRC6B, OPA1, TGM3, GFPT1, NTRK1, CSNK2A1, NAP1L1, PSMD1, DCTPP1, GTF2I, H3C15, PSMC4, SURF4, BZW1, EIF3E, EIF3A, IGF2BP1, G3BP1, ALDH3A2, RPS3A, SRPK1, HIPK1, MTHFD1, GANAB, DYNC1I2,
MAP3K4, PPAN, CLTCL1, GOT1, ALDOC, RPS20, AARS1, TSLIG3A, ACAD9, DTD1, HSPA9, SFPQ, PPP1CB, PSMB4, TESK2, CFL1, HSD17B4, NLK, GRWD1, KDM1A, H3C2, ILF2, RPL18, CCT3, WWP2,
CTNNB1, CDK2, SIN3A, GEMIN5, EIF2AK4, EIF4G1, CLTC, TUBB2A, PDIA4, MAPK1, APEX1, DDOST, TCP1, EPRS1, HNRNPH1, PIM1, CAMK1D, TMED10, PFKL, COPB1, ATP2A2, ACVR1B, PSMC3, TAOK1, KRT13,
XRCC6, PRDX3, PAK4, TAF1A, TXN, IDS, WDR5, TFG, SYNE1, SMURF2, USP7, YBX1, ELAVL1, GPRC5A, CAPZB, NPEPPS, SPOP, CCT7, SHMT2, MDN1, PSMA5, TRIM28, PSMD13, TPM1, HCK,
HACD3, RPL8, NPM1, PSMB1, EEF1A1P5, PGGT1B, MAP4K5, LIMK1, PPP2CA, RPL14, TNK1, NCK2, DYNC1H1, OXSR1, YBX3, SLC25A4, GTF3C4, SNRPD3, EIF3CL, CSE1L, INPPL1, RPS6KA3, MLLT1, NUP153, RPL4,
ALYREF, PRDX6, FAM120A, PSMA7, SEC23A, SNRNP70, RPL15, MRPS23
